# Generalized Epilepsy with Febrile Seizures Plus

Organism: Homo sapiens
Source: miEAA, HMDD precursor

microRNAs (1):
hsa-mir-146a
